Organism: Rattus norvegicus
Source: Gene Ontology annotations
Aspect: biological process
Evidence codes: IEP expression pattern; IMP mutant phenotype; ISO sequence orthology

Genes annotated directly (8):
- Akap12 (A-kinase anchoring protein 12): involved in, IEP PMID:23925424
- Fabp1 (fatty acid binding protein 1): acts upstream of or within, ISO
- Gclm (glutamate cysteine ligase, modifier subunit): involved in, IEP PMID:22942279
- Gsk3b (glycogen synthase kinase 3 beta): involved in, IMP PMID:28061416
- Htr2b (5-hydroxytryptamine receptor 2B): involved in, IEP PMID:16936262
- Il10ra (interleukin 10 receptor subunit alpha): involved in, IEP PMID:12016123
- Myocd (myocardin): involved in, IMP PMID:19793196; IEP PMID:31928221
- Ugt1a1 (UDP glucuronosyltransferase family 1 member A1): acts upstream of or within, ISO

GO term: hepatic stellate cell activation
A change in the morphology or behavior of a hepatic stellate cell resulting from exposure to a cytokine, chemokine, hormone, cellular ligand or soluble factor.
Identifier: GO:0035733
Parent terms: is a fibroblast activation
